# ARIH2

Organism: Homo sapiens
Source: miEAA, NPInter mature

microRNAs (18):
- hsa-miR-1260a
- hsa-miR-1260b
- hsa-miR-1269a
- hsa-miR-192-3p
- hsa-miR-1972
- hsa-miR-200b-5p
- hsa-miR-200c-3p
- hsa-miR-215-5p
- hsa-miR-3065-3p
- hsa-miR-342-3p
- hsa-miR-378a-3p
- hsa-miR-378c
- hsa-miR-422a
- hsa-miR-429
- hsa-miR-449b-3p
- hsa-miR-449c-3p
- hsa-miR-892c-3p
- hsa-miR-940
